Acipenser transmontanus: curated Gene Ontology annotations
Source: UniProt-GOA
Evidence codes: ISS sequence or structural similarity

cytoskeleton (cellular component, GO:0005856)
- B6E4I1 (Beta-actin): located in, ISS

dense body (cellular component, GO:0097433)
- B6E4I1: located in, ISS

extracellular region (cellular component, GO:0005576)
- pomc (Pro-opiomelanocortin): located in, ISS

focal adhesion (cellular component, GO:0005925)
- B6E4I1: located in, ISS

mitochondrial inner membrane (cellular component, GO:0005743)
- mt-cyb (Cytochrome b): located in, ISS

plasma membrane (cellular component, GO:0005886)
- B6E4I1: located in, ISS

cGMP biosynthetic process (biological process, GO:0006182)
- nppa (Natriuretic peptides A): acts upstream of, ISS
- nppb (Brain natriuretic peptide): acts upstream of, ISS
- cnp (C-type natriuretic peptide): acts upstream of, ISS

receptor guanylyl cyclase signaling pathway (biological process, GO:0007168)
- nppa: involved in, ISS
- nppb: involved in, ISS
- cnp: involved in, ISS
